# SARM1

Organism: Homo sapiens
Source: Harmonizome dataset Pathway Commons Protein-Protein Interactions
Set type: interacting protein
Association: protein-protein associations from low-throughput or high-throughput protein-protein interaction data
Measurement: association by data aggregation

sterile alpha and TIR motif containing 1.  (NCBI Entrez Gene Database, 23098)

Genes (28):
- CCDC47 (coiled-coil domain containing 47)
- CD14 (CD14 molecule)
- CDIPT (CDP-diacylglycerol--inositol 3-phosphatidyltransferase)
- CLGN (calmegin)
- GHITM (growth hormone inducible transmembrane protein)
- HYOU1 (hypoxia up-regulated 1)
- IRAK1 (interleukin 1 receptor associated kinase 1)
- IRAK2 (interleukin 1 receptor associated kinase 2)
- LY96 (lymphocyte antigen 96)
- MYD88 (MYD88 innate immune signal transduction adaptor)
- NFXL1 (nuclear transcription factor, X-box binding like 1)
- NLRX1 (NLR family member X1)
- NRF1 (nuclear respiratory factor 1)
- PINK1 (PTEN induced kinase 1)
- RIPK1 (receptor interacting serine/threonine kinase 1)
- RNF2 (ring finger protein 2)
- STT3A (STT3 oligosaccharyltransferase complex catalytic subunit A)
- TICAM1 (TIR domain containing adaptor molecule 1)
- TICAM2 (TIR domain containing adaptor molecule 2)
- TLR3 (toll like receptor 3)
- TLR4 (toll like receptor 4)
- TOMM20 (translocase of outer mitochondrial membrane 20)
- TRAF2 (TNF receptor associated factor 2)
- TRAF3 (TNF receptor associated factor 3)
- TRAF6 (TNF receptor associated factor 6)
- UBC (ubiquitin C)
- UBD (ubiquitin like modifier D)
- UXT (ubiquitously expressed prefoldin like chaperone)

Link: http://www.ncbi.nlm.nih.gov/gene/23098
